# sympathetic ophthalmia

Organism: Danio rerio
Source: Alliance of Genome Resources disease annotations
Evidence codes: IEA electronic annotation

A panuveitis that is characterized by bilateral diffuse intraocular inflammation following penetrating trauma to an eye, has symptom blurry vision, watering, pain, and photophobia.

Associated genes (5):
- mhc2d8.45b1 (major histocompatibility complex class II d8.45b1): implicated via orthology, IEA based on HLA-DRB1 (Hsa)
- mhc2dbb (major histocompatibility complex class II DBB gene): implicated via orthology, IEA based on HLA-DRB1 (Hsa)
- mhc2dab (major histocompatibility complex class II DAB gene): implicated via orthology, IEA based on HLA-DRB1 (Hsa)
- mhc2dgb (major histocompatibility complex class II DGB gene): implicated via orthology, IEA based on HLA-DRB1 (Hsa)
- mhc2dcb (major histocompatibility complex class II DCB gene): implicated via orthology, IEA based on HLA-DRB1 (Hsa)

Identifier: DOID:12029
Synonyms: sympathetic ophthalmias; sympathetic uveitides; sympathetic uveitis
Parent terms: is a autoimmune disease of eyes, ear, nose and throat; is a panuveitis
